Organism: Saccharomyces cerevisiae S288C
Source: Alliance of Genome Resources disease annotations
Evidence codes: IEA electronic annotation; ISS sequence or structural similarity

Associated genes (1):
- SEN1 (DNA/RNA helicase SEN1): implicated, ISS based on SETX (Hsa) PMID:25116135; ISS based on SETX (Hsa) PMID:36864660 | implicated via orthology, IEA based on SETX (Hsa), Setx (Mmu)

Disease: amyotrophic lateral sclerosis type 4
An amyotrophic lateral sclerosis with juvenile onset that has material basis in mutation in the SETX gene on chromosome 9.
Identifier: DOID:0060196
Synonyms: ALS 4; ALS4; amyotrophic lateral sclerosis 4; dHMN with upper motor neuron signs; distal hereditary motor neuronopathy with pyramidal features; distal hereditary motor neuropathy with pyramidal features
Parent terms: is a Juvenile Amyotrophic Lateral Sclerosis
